# rno04210 Apoptosis

Organism: Rattus norvegicus
Source: miEAA, miRWalk Pathways mature

microRNAs (12):
rno-miR-1-3p, rno-miR-133a-3p, rno-miR-15b-5p, rno-miR-16-5p, rno-miR-21-5p, rno-miR-30a-5p, rno-miR-30b-5p, rno-miR-30c-5p, rno-miR-30d-5p, rno-miR-30e-5p, rno-miR-384-5p, rno-miR-499-5p
